microRNA set: endoplasmic reticulum localization (GO:0051643)
Species: Homo sapiens
Database: miEAA, GO Annotations indirect mature

microRNAs (66):
- hsa-miR-1-3p
- hsa-miR-124-3p
- hsa-miR-1264
- hsa-miR-127-5p
- hsa-miR-1277-5p
- hsa-miR-1295b-3p
- hsa-miR-17-5p
- hsa-miR-190a-3p
- hsa-miR-203a-3p
- hsa-miR-206
- hsa-miR-3161
- hsa-miR-3184-3p
- hsa-miR-329-3p
- hsa-miR-362-3p
- hsa-miR-3622a-5p
- hsa-miR-3650
- hsa-miR-3652
- hsa-miR-3688-3p
- hsa-miR-3689a-5p
- hsa-miR-3689b-5p
- hsa-miR-3689e
- hsa-miR-3689f
- hsa-miR-369-3p
- hsa-miR-3692-5p
- hsa-miR-374a-5p
- hsa-miR-374b-5p
- hsa-miR-3924
- hsa-miR-3928-5p
- hsa-miR-3929
- hsa-miR-3941
- hsa-miR-410-3p
- hsa-miR-431-5p
- hsa-miR-4423-3p
- hsa-miR-4430
- hsa-miR-4455
- hsa-miR-4478
- hsa-miR-4499
- hsa-miR-4639-5p
- hsa-miR-4717-3p
- hsa-miR-4731-5p
- hsa-miR-4789-3p
- hsa-miR-4789-5p
- hsa-miR-489-3p
- hsa-miR-5011-5p
- hsa-miR-548ao-5p
- hsa-miR-548ax
- hsa-miR-5580-3p
- hsa-miR-5582-5p
- hsa-miR-5589-3p
- hsa-miR-5589-5p
- hsa-miR-562
- hsa-miR-5680
- hsa-miR-5692b
- hsa-miR-5692c
- hsa-miR-5700
- hsa-miR-586
- hsa-miR-603
- hsa-miR-609
- hsa-miR-613
- hsa-miR-6772-5p
- hsa-miR-6776-5p
- hsa-miR-6796-3p
- hsa-miR-6806-3p
- hsa-miR-8485
- hsa-miR-873-3p
- hsa-miR-9-5p
